Organism: Mus musculus
Source: TFLink, small- and large-scale evidence

Targets (3):
- Myf5 (myogenic factor 5)
- Myod1 (myogenic differentiation 1)
- Pax3 (paired box 3)

Transcription factor: Lmo7 (LIM domain only 7)
